Organism: Mus musculus
Source: Alliance of Genome Resources curated wild-type expression
Aspect: anatomical structure

Genes expressed here (40):
- Foxc2 (forkhead box C2): (TS23, immunohistochemistry) PMID:29449451
- Sema5a (sema domain, seven thrombospondin repeats (type 1 and type 1-like), transmembrane domain (TM) and short cytoplasmic domain, (semaphorin) 5A): (TS23, RNA in situ)
- Mafb (MAF bZIP transcription factor B): (TS23, immunohistochemistry) PMID:29449451
- Timm8b (translocase of inner mitochondrial membrane 8B): (TS27, RNA in situ)
- Sall1 (spalt like transcription factor 1): (TS23, RNA in situ)
- Wnt4 (WNT family member 4): (TS23, RNA in situ) PMID:18618131; (TS23, RNA in situ)
- Cited2 (Cbp/p300-interacting transactivator, with Glu/Asp-rich carboxy-terminal domain, 2): (TS27, RNA in situ)
- Tmem100 (transmembrane protein 100): (TS27, RNA in situ); (TS23, RNA in situ)
- Tes (testin LIM domain protein): (TS23, RNA in situ)
- Lhx1 (LIM homeobox protein 1): (TS25, RNA in situ); (TS23, immunohistochemistry) PMID:29449451; 2 more
- Zfp91 (zinc finger protein 91): (TS27, RNA in situ)
- Cyp1b1 (cytochrome P450, family 1, subfamily b, polypeptide 1): (TS23, RNA in situ)
- Wt1 (WT1 transcription factor): (TS28, RNA in situ) PMID:21963425; (TS23, immunohistochemistry); 6 more
- Cpb2 (carboxypeptidase B2): (TS23, RNA in situ)
- Stc2 (stanniocalcin 2): (TS23, RNA in situ)
- Bach2os (BTB and CNC homology 2, opposite strand): (TS23, RNA in situ)
- Dpf3 (double PHD fingers 3): (TS23, RNA in situ)
- Ggt1 (gamma-glutamyltransferase 1): (TS21, immunohistochemistry) PMID:2891746
- Elavl1 (ELAV like RNA binding protein 1): (TS23, RNA in situ)
- Heyl (hairy/enhancer-of-split related with YRPW motif-like): (TS23, RNA in situ)
- Ltbp1 (latent transforming growth factor beta binding protein 1): (TS23, RNA in situ)
- Jag1 (jagged 1): (TS23, RNA in situ); (TS23, RNA in situ) PMID:18618131
- Pax8 (paired box 8): (TS23, RNA in situ); (TS23, immunohistochemistry) PMID:29449451
- Sncaip (synuclein, alpha interacting protein (synphilin)): (TS23, RNA in situ)
- Npy (neuropeptide Y): (TS27, RNA in situ)
- Sparc (secreted acidic cysteine rich glycoprotein): (TS23, RNA in situ)
- Anapc11 (anaphase promoting complex subunit 11): (TS27, RNA in situ)
- Ptn (pleiotrophin): (TS23, RNA in situ)
- Tcf21 (transcription factor 21): (TS23, RNA in situ)
- Eya4 (EYA transcriptional coactivator and phosphatase 4): (TS23, RNA in situ)
- Ano1 (anoctamin 1, calcium activated chloride channel): (TS23, RNA in situ)
- Cdh4 (cadherin 4): (TS23, RNA in situ); (TS27, RNA in situ)
- Mta1 (metastasis associated 1): (TS27, RNA in situ)
- Lef1 (lymphoid enhancer binding factor 1): (TS23, immunohistochemistry) PMID:29449451
- Ccdc86 (coiled-coil domain containing 86): (TS23, RNA in situ)
- Baz2a (bromodomain adjacent to zinc finger domain, 2A): (TS23, RNA in situ)
- 9230104K21Rik (RIKEN cDNA 9230104K21 gene): (TS23, RNA in situ)
- Osr2 (odd-skipped related 2): (TS23, RNA in situ); (TS27, RNA in situ)
- Gpr176 (G protein-coupled receptor 176): (TS23, RNA in situ)
- Pax2 (paired box 2): (TS22, immunohistochemistry) PMID:1311084; (TS23, immunohistochemistry) PMID:29449451

Structure: proximal segment of s-shaped body
Identifier: EMAPA:27764
Parent terms: part of s-shaped body
Child terms with annotated genes: visceral epithelium of s-shaped body (12); parietal epithelium of s-shaped body (8)
